# Copg1

Organism: Mus musculus
Source: miEAA, miRTarBase mature

microRNAs (2):
mmu-miR-541-5p mmu-miR-7b-5p
